microRNA set: Hearing Loss
Species: Homo sapiens
Database: miEAA, HMDD precursor

microRNAs (3):
- hsa-mir-34a
- hsa-mir-185
- hsa-mir-451a
